Kinase: FGFR1 (fibroblast growth factor receptor 1)
Organism: Homo sapiens
Source: KEA3, mentha library
Content: binding partners from mentha

Interacting proteins (97):
AKT1, ANOS1, ATG5, BNIP2, CD44, CD79B, CDC20, CDC50B, CDH1, CDK9, CEACAM21, CREBBP, CRK, CTNNB1, CTPS2, DLK1, EPHA4, ERBB3, EVI2A, FAM8A1, FCGRT, FDPS, FGF1, FGF10, FGF17,
FGF19, FGF2, FGF23, FGF3, FGF5, FGF6, FGF8, FGF9, FGFR1, FGFR2, FLRT1, FRS2, FRS3, GAD1, GINM1, GOLGA7B, GRB14, HEPACAM2, HSP90AA1, HSP90AB1, HTR1A, IFNGR1, IGHG1, IL20RB, IL27RA,
ITK, JAK2, KLB, KPNB1, L1CAM, LDLRAD4, LGALS8, LITAF, LRRN2, LTBR, MANSC1, MREG, NCAM1, NCK1, NCK2, NECTIN1, NEDD4, NOSTRIN, PDP1, PIK3R1, PIK3R2, PKM, PLCG1, PPP2R1B, PTK6,
RAET1E, RPS6KA1, RPS6KA3, RTN1, RTN3, SCN3B, SH3BP2, SHB, SLA, SLC1A1, SOS1, SRC, STAT3, TGFBR2, TNFRSF10B, TNS2, TPCN2, TSPAN3, UBC, VAV1, YES1, ZDHHC11
